Organism: Schizosaccharomyces pombe
Source: PomBase single-locus phenotype annotations

Genes whose perturbation gives this phenotype (47):
- cdc15 (F-BAR domain protein Cdc15): cdc15deltaSH3 (partial_amino_acid_deletion, Not assayed or wild type, microscopy) PMID:31591131; cdc15-27D (amino_acid_mutation, Not assayed or wild type, microscopy) PMID:31591131
- cdk11 (Cdk11-cyclinL compex kinase subunit Cdk11): cdk11delta (deletion, microscopy) PMID:20501954
- cdr1 (serine/threonine protein kinase (NIM1 family) Cdr1/Nim1): cdr1delta (deletion, microscopy) PMID:20501954
- cek1 (serine/threonine protein kinase Cek1): cek1delta (deletion, microscopy) PMID:20501954
- chs2 (chitin synthase-like protein 2): chs2delta (deletion, microscopy) PMID:37158439
- cmk1 (calcium/calmodulin-dependent protein kinase Cmk1): cmk1delta (deletion, microscopy) PMID:20501954
- cmk2 (MAPK-activated protein kinase Cmk2): cmk2delta (deletion, microscopy) PMID:20501954
- cyk3 (cytokinesis protein Cyk3): cyk3delta (deletion, microscopy) PMID:37158439
- fic1 (contractile ring-membrane anchor Fic1): fic1-T178D (amino_acid_mutation, Not assayed or wild type, microscopy) PMID:32878942; fic1delta (deletion, microscopy) PMID:32878942; fic1delta (deletion, microscopy) PMID:37158439; 5 more
- fus1 (formin Fus1): fus1-N(1-730) (partial_amino_acid_deletion, Overexpression, microscopy) PMID:36202103; fus1-N(1-792) (partial_amino_acid_deletion, Overexpression, microscopy) PMID:36202103
- gef1 (RhoGEF for Cdc42 (Gef1)): gef1delta (deletion, microscopy) PMID:31591131
- gsk3 (serine/threonine protein kinase Gsk3): gsk3delta (deletion, microscopy) PMID:20501954
- hal4 (serine/threonine protein kinase Hal4): hal4delta (deletion, microscopy) PMID:20501954
- hhp1 (serine/threonine protein kinase (CK1 family) Hhp1): hhp1delta (deletion, microscopy) PMID:20501954
- kin1 (MARK/PAR-1 kinase Kin1): kin1delta (deletion, microscopy) PMID:14596912; kin1delta (deletion, microscopy) PMID:20501954; kin1-TA (amino_acid_mutation, Not assayed or wild type, microscopy) PMID:29249658
- lkh1 (dual-specificity): lkh1delta (deletion, microscopy) PMID:20501954
- lsk1 (P-TEFb-associated cyclin-dependent protein kinase Lsk1): lsk1delta (deletion, microscopy) PMID:20501954
- mkh1 (MEK kinase (MEKK) Mkh1): mkh1delta (deletion, microscopy) PMID:20501954
- orb6 (serine/threonine protein kinase Orb6): orb6+ (wild_type, Knockdown, microscopy) PMID:9636183
- pck1 (protein kinase C (PKC)-like Pck1): pck1delta (deletion, microscopy) PMID:20501954
- pck2 (protein kinase C Pck2): pck2delta (deletion, microscopy) PMID:20501954
- pek1 (MAP kinase kinase Pek1): pek1delta (deletion, microscopy) PMID:20501954
- pka1 (cAMP-dependent protein kinase catalytic subunit Pka1): pka1delta (deletion, microscopy) PMID:20501954
- pmk1 (MAP kinase Pmk1): pmk1delta (deletion, microscopy) PMID:20501954
- pom1 (DYRK family cell polarity protein kinase Pom1): pom1delta (deletion, microscopy) PMID:20501954
- ppk11 (PAK-like kinase Ppk11): ppk11delta (deletion, microscopy) PMID:20501954
- ppk14 (serine/threonine protein kinase Ppk14): ppk14delta (deletion, microscopy) PMID:20501954
- ppk15 (serine/threonine protein kinase Ppk15): ppk15delta (deletion, microscopy) PMID:20501954
- ppk16 (serine/threonine protein kinase Ppk16): ppk16delta (deletion, microscopy) PMID:20501954
- ppk24 (serine/threonine protein kinase Ppk24): ppk24delta (deletion, microscopy) PMID:20501954
- ppk6 (serine/threonine protein kinase Ppk6): ppk6delta (deletion, microscopy) PMID:20501954
- rga6 (Rho-type GTPase-activating protein Rga6): rga6+ (wild_type, Overexpression, microscopy) PMID:26960792
- rng10 (protein Rng10): rng10delta (deletion, microscopy) PMID:27385337
- sck2 (serine/threonine protein kinase S6K family Sck2): sck2delta (deletion, microscopy) PMID:20501954
- spk1 (MAP kinase Spk1): spk1delta (deletion, microscopy) PMID:20501954
- srb10 (mediator complex cyclin-dependent protein kinase subunit Srb10): srb10delta (deletion, microscopy) PMID:20501954
- ssp1 (calcium/calmodulin-dependent (CaMKK) protein kinase Ssp1): ssp1delta (deletion, microscopy) PMID:26575035; ssp1delta (deletion, microscopy) PMID:20501954
- ssp2 (AMP-activated serine/threonine-protein kinase catalytic subunit Ssp2): ssp2delta (deletion, microscopy) PMID:20501954
- sty1 (mitogen-activated protein kinase Sty1): sty1delta (deletion, microscopy) PMID:20501954
- tea1 (cell end marker Tea1): tea1-5D (amino_acid_mutation, Not assayed or wild type, microscopy) PMID:26525038; tea1-5A (amino_acid_mutation, Not assayed or wild type, microscopy) PMID:26525038; tea1delta (deletion, microscopy) PMID:26525038
- tea3 (cell end marker Tea3): tea3delta (deletion, microscopy) PMID:12007420
- tea4 (tip elongation aberrant protein Tea4): tea4delta (deletion, microscopy) PMID:26525038
- tea5 (serine/threonine protein kinase Ppk2): tea5delta (deletion, microscopy) PMID:20501954
- wee1 (protein kinase Wee1): wee1delta (deletion, microscopy) PMID:20501954
- win1 (MAP kinase kinase kinase Win1): win1delta (deletion, microscopy) PMID:20501954
- wis1 (mitogen-activated protein kinase kinase Wis1): wis1delta (deletion, microscopy) PMID:20501954
- wis4 (MAP kinase kinase kinase Wis4): wis4delta (deletion, microscopy) PMID:20501954

Phenotype: increased monopolar index
A cell population phenotype in which the monopolar index is higher than normal. The monopolar index is the proportion of the population undergoing monopolar growth at any given time.
Identifier: FYPO:0003532
Synonyms: increased number of cells undergoing monopolar growth
Parent terms: is a cell population phenotype; is a abnormal phenotype
